# regulation of neural precursor cell proliferation (GO:2000177)

Organism: Danio rerio
Source: FishEnrichr library GO Biological Process GeneRIF
Set type: genes linked to the term through PubMed papers that mention both

Genes (19):
adgrg1 asb11 disc1 dla foxd3 foxi1 gna12a gna13a lmo4b mir125b-1 nes neurog1 pax8 rax six3b smad3a smad3b sox10 zic1
